# S-nitrosoglutathione reductase (NADPH) activity

Organism: Xenopus laevis
Source: Gene Ontology annotations
Aspect: molecular function
Evidence codes: IEA electronic annotation

Catalysis of the reaction: H+ + NADPH + S-nitrosoglutathione = NADP+ + S-(hydroxysulfenamide)glutathione.

Genes annotated directly (1):
- akr1a1.L (aldo-keto reductase family 1, member A1 (aldehyde reductase) L homeolog): enables, IEA

Identifier: GO:0160163
Parent terms: is a oxidoreductase activity, acting on the CH-OH group of donors, NAD or NADP as acceptor
